histone H3K9 acetyltransferase activity
Rattus norvegicus, Gene Ontology annotations

Catalysis of the reaction: acetyl-CoA + histone H3 L-lysine (position 9) = CoA + histone H3 N6-acetyl-L-lysine (position 9).

Identifier: GO:0043992
Synonyms: histone acetylase activity (H3-K9 specific); histone acetyltransferase activity (H3-K9 specific); histone H3-K9 acetyltransferase activity; histone lysine N-acetyltransferase activity (H3-K9 specific)
Parent terms: is a histone H3 acetyltransferase activity
Aspect: molecular function
Evidence codes: IEA electronic annotation; ISO sequence orthology

Genes annotated directly (3):
- Kat2a (lysine acetyltransferase 2A): enables, IEA; ISO
- Kat2b (lysine acetyltransferase 2B): enables, IEA; ISO
- Kat6a (lysine acetyltransferase 6A): enables, ISO
